Transcription factor: TBPL1 (TATA-box binding protein like 1)
Species: Homo sapiens
Database: TransmiR v3, ChIP-seq

Level 1: binding at a predicted promoter (1):
- hsa-mir-12136
